# Bendroflumethiazide Action Pathway

Organism: Mus musculus
Source: PathWhiz, Enrichment Map gene sets
Note: members projected from human orthologs

Genes (27):
- Atp1a1 (ATPase, Na+/K+ transporting, alpha 1 polypeptide)
- Atp1a2 (ATPase, Na+/K+ transporting, alpha 2 polypeptide)
- Atp1a3 (ATPase, Na+/K+ transporting, alpha 3 polypeptide)
- Atp1b1 (ATPase, Na+/K+ transporting, beta 1 polypeptide)
- Atp1b2 (ATPase, Na+/K+ transporting, beta 2 polypeptide)
- Atp1b3 (ATPase, Na+/K+ transporting, beta 3 polypeptide)
- Clcnkb (chloride channel, voltage-sensitive Kb)
- Nr3c2 (nuclear receptor subfamily 3, group C, member 2)
- Scnn1a (sodium channel, nonvoltage-gated 1 alpha)
- Scnn1b (sodium channel, nonvoltage-gated 1 beta)
- Scnn1g (sodium channel, nonvoltage-gated 1 gamma)
- Slc12a1 (solute carrier family 12, member 1)
- Slc12a3 (solute carrier family 12, member 3)
- Slc12a6 (solute carrier family 12, member 6)
- Slc14a2 (solute carrier family 14 (urea transporter), member 2)
- Slc1a1 (solute carrier family 1 (neuronal/epithelial high affinity glutamate transporter, system Xag), member 1)
- Slc22a2 (solute carrier family 22 (organic cation transporter), member 2)
- Slc22a6 (solute carrier family 22 (organic anion transporter), member 6)
- Slc38a4 (solute carrier family 38, member 4)
- Slc3a1 (solute carrier family 3, member 1)
- Slc3a2 (solute carrier family 3 (activators of dibasic and neutral amino acid transport), member 2)
- Slc6a20a (solute carrier family 6 (neurotransmitter transporter), member 20A)
- Slc7a5 (solute carrier family 7 (cationic amino acid transporter, y+ system), member 5)
- Slc7a6 (solute carrier family 7 (cationic amino acid transporter, y+ system), member 6)
- Slc7a7 (solute carrier family 7 (cationic amino acid transporter, y+ system), member 7)
- Slc7a8 (solute carrier family 7 (cationic amino acid transporter, y+ system), member 8)
- Slc7a9 (solute carrier family 7 (cationic amino acid transporter, y+ system), member 9)

Identifier: PW000329
